Armc8
Mus musculus, miEAA, NPInter mature

microRNAs (15):
- mmu-miR-378a-3p
- mmu-miR-504-5p
- mmu-miR-335-3p
- mmu-miR-1982-3p
- mmu-miR-186-3p
- mmu-miR-377-3p
- mmu-miR-98-5p
- mmu-miR-717
- mmu-miR-741-3p
- mmu-miR-1961
- mmu-miR-466i-3p
- mmu-miR-350-3p
- mmu-miR-342-3p
- mmu-miR-202-3p
- mmu-miR-188-3p
